Organism: Homo sapiens
Source: DSigDB
Evidence: text mining of abstracts

Genes named with it (8):
- PDE1B (phosphodiesterase 1B): PMID 22465655, 22373807, 20402071, 21971319, 21173517, 20680905
- DDR2 (discoidin domain receptor tyrosine kinase 2): PMID 22572732, 23550065, 21905056, 20848128, 21693223, 21833954
- ALDH7A1 (aldehyde dehydrogenase 7 family member A1): PMID 20136387, 23077656, 21494151, 21224496, 23493150, 24259420
- IL6 (interleukin 6): PMID 22936366, 21756812, 22024477, 21088047, 25010330, 21871511
- PDE5A (phosphodiesterase 5A): PMID 21620965, 21273672, 20651700, 21176111, 22653417, 20716671
- OPTN (optineurin): PMID 23417202, 23713554, 20675913, 20675913, 21088047, 25010330
- PDE4A (phosphodiesterase 4A): PMID 21091648, 20705779, 23077656, 23080174, 21565204, 24904269
- PDE3A (phosphodiesterase 3A): PMID 23988739, 23080174, 21224496, 22785618, 22687049

Compound: milrinone
